Organism: Mus musculus (genes given as human orthologs)
Source: Harmonizome dataset Allen Brain Atlas Adult Mouse Brain Tissue Gene Expression Profiles
Set type: tissue
Association: gene-tissue associations by differential expression of gene across tissues
Measurement: gene expression by in situ hybridization

High expression (244):
RRAD, TAFA2, NR0B1, PCSK9, FBXO34, HS3ST1, FUT2, CCNE1, AP2M1, NMT2, PID1, EPHA10, CNTN5, SMC1B, ERC2, DOCK3, PLXND1, INTS6L, SLC35A4, GPR162, BCL7C, ROBO2, SLC22A1, DKK2, SPEG,
PHYHIPL, PTN, PHF21B, GPATCH1, PDZRN3, PPFIBP1, RXRG, IRAG2, DAB1, FIS1, ZNF366, OTUD6A, ACTL6B, NAB1, FAM163B, TXNDC15, DDA1, MICAL1, GUCY1A2, PTPN6, FYB2, PDE6B, YPEL5, TENM4, LIPG,
NPBWR1, TMEM120B, SCUBE1, INS, FBF1, NEGR1, NRTN, RPRM, GPR152, CMPK1, GNB5, PEX11G, FRAS1, RSRC1, MCEE, SCGB3A2, PGBD1, ATP1B1, SPACA1, TFEC, LMO7, CHN1, HMGCR, TYROBP, ZFAND5,
SEPTIN5, OXCT1, CDHR1, IGFN1, SERPINI1, TRIM9, QTRT1, DHRS3, C1QTNF4, FBXO45, NSUN5, NAV1, TRIM50, KCNIP3, PPM1L, C5orf52, ANAPC13, RAB3B, NANOS2, PPP4R1, LRRC57, PRKAR2B, FBXO6, KCNK2, MBLAC2,
ADAMTS8, KICS2, ELK3, PDE4B, TTPAL, UBE2C, NPEPL1, ARPP21, KLK5, FILIP1, HAS2, KCTD11, SBSN, RTN4, GLB1L2, CIMAP1D, TMEM35A, UGT2B10, FEM1A, PPP1R3C, TSPEAR, GTPBP2, FJX1, TOMM6, ST14,
IL12A, ACTR2, PSMC3, ACKR1, BRINP1, FRZB, DISC1, CARM1, TIAM1, MEF2D, DDX27, SNX18, EPHA3, TWIST1, FGD2, DAB2IP, CFAP206, CYP3A7, ZNF410, PCIF1, C11orf97, PAWR, FBXO22, DKKL1, SELE,
NECAB3, EPHA5, RAB1A, NUP43, POLR2E, CAMK2B, MGST3, NABP2, LINGO2, HIP1, CDC42SE2, RNPEPL1, SORCS2, KCNJ4, ERN2, VMP1, CSRNP2, ITGAV, NVL, PIK3R2, CRTC2, GMEB1, NDST4, MACC1, NEU2,
PODNL1, CLIP4, CRTAC1, SORCS3, GADD45G, PRICKLE2, GLOD5, ALKBH2, CWC27, CNGA1, KCNH5, USP16, GASK1A, EGLN2, UNC13B, RPS6KB1, SIGLEC10, SLC30A3, MTARC2, PRKCQ, CASP3, GPRIN3, ZNF830, ADORA2B, SUN2,
SLC17A4, ABHD12, MEP1A, PDE4A, PDGFA, DNAJB11, TSPAN7, HSD17B14, PPP2CA, FCHO1, ZBTB48, DOLPP1, IGF2BP2, TTC9B, SAA1, PPP1R2, VSTM2B, MRTO4, BBIP1, SRPK1, WDR19, ATP2B2, AP3M2, COMMD10, GARIN2,
ZNF613, GAL3ST3, IL34, MN1, AQR, AP4S1, CLEC7A, UBQLN4, EEPD1, PKNOX2, CRY2, TOX3, RNF130, ENDOU, SAMD4B, SHPK, RTN1, ZNF697, C10orf62

Low expression (386):
ADCY4, IFNK, ADGRV1, SLC25A34, GNRHR, CYP4F2, MTHFD1, MAEL, SUN3, ENDOG, GP2, TMEM41A, HYCC2, C2CD4A, GIP, GUCY2C, ATP7A, GJB6, PLA2G12A, PRRG4, CXCL6, EMB, SPZ1, ZNF778, CXXC4,
DNAH12, COL4A6, SLC1A7, AMBN, MTUS2, AP5B1, ARMH1, PRSS41, PALS2, SYT8, ITGA8, ZPBP, CRYGS, ATP7B, TAS2R13, AK4, KRTDAP, TAFAZZIN, ZNF496, AICDA, FANCC, P4HB, CRYGN, KNTC1, TNFSF13B,
AGBL1, PHLDB2, CETN1, NKAIN3, ARHGAP12, ITIH3, CTRC, ACADL, ERMARD, SVOPL, EPCIP, HYAL4, IQSEC1, SCNM1, SLC16A3, SLC35F4, SFXN5, DIO1, GNGT1, RNF212, CASP9, ITGB3BP, GULP1, ANXA9, OR52B2,
KCNJ8, CLDN17, KCTD8, OR51E1, MPI, OGG1, TSC22D3, TIE1, CAPNS1, AHNAK, TTC38, UBE2U, CCDC61, MTRFR, NID1, UBE2L6, GFRAL, RBL2, SMC6, THEM4, CCDC42, RNASE2, TMEM190, PLCB4, KHDRBS2,
RWDD2A, SPAST, KNDC1, SCG3, CCDC120, ZNF566, FCHSD2, PROM2, SYTL3, PKN3, MMP20, PKP3, CD63, ADGB, PREX2, NRBP1, ANKRD29, GGACT, HYKK, ITPR3, C1orf50, RAC3, CLDN4, TEAD1, PLG,
RAPGEF6, OR3A3, SERPINB7, MB21D2, CAMP, FAM174A, GPLD1, LRRC3C, IFNB1, LY6G5B, ANKRD55, BLOC1S5, CCDC18, PCDHB2, ANKRD22, KLF7, PNKD, DNAH5, LGI4, TAF9B, NDUFA1, EPHB3, RALGDS, TPH2, DDX55,
SSBP1, RPS17, ECI1, NXT2, RHOF, SLC6A16, MAVS, MANBA, SLC25A41, ICMT, PUS7L, AIFM3, LSAMP, GPR161, OR51S1, PRIMPOL, TRMU, ALDOC, FAM161A, PRKRA, CAVIN1, CTIF, STK36, LGALS3BP, MYL2,
RSBN1L, LAPTM4A, CCL17, FAM163A, CABYR, RRAS, HJURP, NKAIN4, METTL15, ODF4, SEMA4G, ATP8B1, SPAG8, NPRL3, RTTN, SLC25A10, ANXA4, RUSF1, DSG3, PTPRM, TXNRD1, IL15RA, LMO4, FBXL13, AKAP12,
SHBG, EDIL3, SOX17, TMEM234, LIG3, GALM, ODAD2, C1QB, TCF12, ETNPPL, LCAT, NFATC2IP, PEX7, CLEC14A, VGLL1, HPGD, NBEAL2, NRSN1, DTX1, MED21, RPS15A, CDHR4, SLC16A1, FNDC8, TTC4,
TM9SF4, MTM1, CREBL2, CD151, CD55, PREP, TPCN2, OAZ1, GTF2A1, CD46, POPDC1, PRLR, ACLY, NLRC5, TPD52L2, BCL2A1, HCCS, SAXO6, TNS1, CIB3, RTKN2, DLEC1, NTN4, TSPAN8, FABP12,
MTHFS, FSIP1, AZIN2, ABHD10, IFT70B, NOTCH2, LMTK1, LCN9, MXRA8, B3GNT1, HOXD10, PRDX1, OR1M1, C5orf63, BBX, WNT2B, IK, SAMD10, GPC4, GRK4, PAQR8, KRT34, ZNF726, NEDD9, TTC1,
PLXNA1, PARVA, RERE, EBF3, HSPD1, CRYGD, ABCA12, AGRP, DDX31, TMT1A, ANO10, CFAP65, RASSF8, ZDHHC19, MC3R, PCM1, PKD2L1, SNX32, PGGHG, TBKBP1, OAT, IGSF23, SERPINH1, ATE1, USP40,
METTL26, NMRK2, DDIAS, CDH1, TRPV1, TSPAN6, CSHL1, C9orf72, MYO1A, SLC4A9, IGDCC4, ADAM30, SELENBP1, RHOA, SAMSN1, SEMA3D, WDR77, RIMKLB, NRN1L, IER3, UBA2, COL13A1, OR6F1, GRIK4, ZNRF4,
VAMP5, GFER, UBFD1, MEX3C, CLK1, EFS, RP1, LOC101929327, CD14, TBC1D25, SNX14, BACH2, CAT, HDLBP, OR6A2, LRP2, KIF13A, CAPN2, UBE2J1, HTRA2, PYGB, BIRC2, TRIM72, ATP11A, GPR22,
PAX3, CDKN1B, SPSB2, OR13J1, RNF6, SCAF11, NCAPG, ZKSCAN1, PALS1, ARHGEF10L, RPTN, MSTO1, SERPINB12, MAD2L1BP, TBX22, CMTM8, MRPS11, PSME3, SLC18A2, KCTD5, ALDH7A1, OTOS, SLC6A13, SLC15A4, ZNF605,
VWF, ME1, RPL27A, PLD5, PCOLCE, HSF4, CYP2C8, FERMT3, CFAP107, ID3, PAK4

Set: superficial stratum of VPrP
